Organism: Homo sapiens
Source: Probes & Drugs

Targets (8):
- ADRB1 (adrenoceptor beta 1): biochemical pActivity 4.42
- HTR1A (5-hydroxytryptamine receptor 1A): biochemical pActivity 4.7
- HTR3A (5-hydroxytryptamine receptor 3A): biochemical pActivity 6.47
- HTR3B (5-hydroxytryptamine receptor 3B): cellular pActivity 5.79
- HTR3C (5-hydroxytryptamine receptor 3C): cellular pActivity 5.79
- HTR3D (5-hydroxytryptamine receptor 3D): cellular pActivity 5.79
- HTR3E (5-hydroxytryptamine receptor 3E): cellular pActivity 5.79
- SIGMAR1 (sigma receptor chaperone 1): biochemical pActivity 5.23

Compound: PD047414
